GO term: heterocyclic compound binding
Species: Canis lupus familiaris
Database: Gene Ontology annotations
Description: Binding to heterocyclic compound.
Identifier: GO:1901363
Parent terms: is a small molecule binding
Child terms with annotated genes: nucleotide binding (1834); nucleoside binding (5); nucleobase binding (4); folic acid binding (4); vitamin E binding (2); biotin binding (2); thiamine binding (1); thiamine pyrophosphate binding (7); lipoic acid binding (1); L-ascorbic acid binding (17); cobalamin binding (6); serotonin binding (10); vitamin B6 binding (51); ADP-D-ribose binding (1); coenzyme A binding (1); acyl-CoA binding (20); leptomycin B binding (1); riboflavin binding (1); enterobactin binding (2)
Aspect: molecular function
Further genes annotated only to more specific terms: 1952
Evidence codes: IEA electronic annotation

Genes annotated directly (1):
- APRT (adenine phosphoribosyltransferase): enables, IEA
